GO term: vesicle-mediated transport
Species: Candida dubliniensis CD36
Database: Gene Ontology annotations
Description: A cellular transport process in which transported substances are moved in membrane-bounded vesicles; transported substances are enclosed in the vesicle lumen or located in the vesicle membrane. The process begins with a step that directs a substance to the forming vesicle, and includes vesicle budding and coating. Vesicles are then targeted to, and fuse with, an acceptor membrane.
Identifier: GO:0016192
Synonyms: vesicle transport; vesicular transport
Parent terms: is a transport; is a cellular process
Child terms with annotated genes: exocytosis (1); receptor-mediated endocytosis (5); vesicle budding from membrane (1); vesicle fusion (2); endosomal transport (17); late endosome to vacuole transport (11); Golgi vesicle transport (30); multivesicular body sorting pathway (13); vesicle-mediated transport to the plasma membrane (8)
Aspect: biological process
Evidence codes: IEA electronic annotation

Genes annotated directly: acts upstream of or within, IEA (49):
APL2, APL4, APL5, APM1, APM4, APS3, CD36_00590, CD36_02010, CD36_02370, CD36_07070, CD36_11080, CD36_12040, CD36_12670, CD36_13020, CD36_29240, CD36_30650, CD36_35400, CD36_43370, CD36_46130, CD36_46270, CD36_51740, CD36_53850, CD36_54460, CD36_60370, CD36_62910,
CD36_63410, CD36_63720, CD36_81600, CD36_83040, CD36_87060, CHC1, CLC1, GGA2, NUF2, PEP12, SEC1, SEC21, SEC26, SEC27, SFT2, SSO2, TLG2, UFE1, USO1, VAM3, VPS17, VPS33, VTI1, YKT6

Further genes annotated to more specific terms (45):
- BRO1 (Bro1p)
- BUD7 (exomer complex subunit)
- BZZ1 (Bzz1p)
- CD36_02250 (uncharacterized protein)
- CD36_07300 (uncharacterized protein)
- CD36_11710 (uncharacterized protein)
- CD36_15810 (uncharacterized protein)
- CD36_17500 (TRAPP complex core subunit)
- CD36_18160 (uncharacterized protein)
- CD36_18470 (uncharacterized protein)
- CD36_35292 (TRAPP subunit)
- CD36_40640 (uncharacterized protein)
- CD36_45390 (transport protein particle complex II subunit)
- CD36_45950 (uncharacterized protein)
- CD36_50120 (coatomer subunit epsilon)
- CD36_51900 (uncharacterized protein)
- CD36_54200 (ESCRT-II subunit protein)
- CD36_71500 (uncharacterized protein)
- CD36_71580 (uncharacterized protein)
- CD36_82060 (uncharacterized protein)
- CD36_87260 (uncharacterized protein)
- ERD1 (Erd1p)
- GEA2 (Arf family guanine nucleotide exchange factor)
- HOF1 (formin-binding protein)
- HSE1 (ESCRT-0 subunit protein)
- PEP1 (type I sorting receptor)
- PGA63 (Pga63p)
- RGD1 (Rgd1p)
- RIM20 (Rim20p)
- SAR1 (Arf family GTPase)
- SEC14 (phosphatidylinositol/phosphatidylcholine transfer protein)
- SEC23 (GTPase-activating protein)
- SEC24 (COPII subunit)
- SNF7 (ESCRT-III subunit protein)
- TIP20 (Tip20p)
- TRS33 (Trs33p)
- VPS2 (ESCRT-III subunit protein)
- VPS20 (ESCRT-III subunit protein)
- VPS22 (ESCRT-II subunit protein)
- VPS24 (ESCRT-III subunit protein)
- VPS27 (ESCRT-0 subunit protein)
- VPS28 (ESCRT-I subunit protein)
- VPS36 (ESCRT-II subunit protein)
- VPS4 (AAA family ATPase)
- VPS41 (Vps41p)
